Organism: Mus musculus
Source: miEAA, GO Annotations indirect mature

microRNAs (1):
- mmu-miR-9-5p

microRNA set: platelet activating factor biosynthetic process (GO:0006663)
